Organism: Sus scrofa
Source: Gene Ontology annotations
Aspect: cellular component
Evidence codes: IEA electronic annotation

Genes annotated directly (1):
- DIAPH3 (diaphanous related formin 3): is active in, IEA

GO term: stereocilia tip-link density
An electron-dense plaque at either end of a stereocilia tip link that provides the anchor in the stereocilia membrane.
Identifier: GO:1990427
Parent terms: is a cellular anatomical structure; part of stereocilia tip link; part of cell projection
